Organism: Homo sapiens
Source: Gene Ontology annotations
Aspect: molecular function
Evidence codes: IBA biological aspect of ancestor

Genes annotated directly (1):
- GCLM: enables, IBA

GO term: glutamate-cysteine ligase regulator activity
Binds to and modulates the activity of glutamate-cysteine ligase.
Identifier: GO:1990609
Parent terms: is a ligase regulator activity
